# Stem cell, Breast, Metaplastic breast carcinoma 

Organism: Homo sapiens
Source: CellMarker 2.0
Tissue: Breast
Condition: Metaplastic breast carcinoma 

Marker genes (1):
- CDH5 (cadherin 5): experiment (PMID 32265444)

Cell Ontology: CL:0000034
Papers: Quantitative proteomic landscape of metaplastic breast carcinoma pathological subtypes and their relationship to triple-negative tumors. Nature communications 2020 (PMID 32265444)
